Organism: Homo sapiens
Source: KEA3, STRING.bind library
Content: physical partners from STRING

Interacting proteins (5):
- HSP90AA1 (heat shock protein 90 alpha family class A member 1)
- MYLK3 (myosin light chain kinase 3)
- MYLK4 (myosin light chain kinase family member 4)
- TTN (titin)
- YWHAZ (tyrosine 3-monooxygenase/tryptophan 5-monooxygenase activation protein zeta)

Kinase: MYLK2 (myosin light chain kinase 2)
